Relations of Homo sapiens MAP1B in curated interaction databases, through Pathway Commons

MAP1B interacts with ABCD1 (BioGRID) [PMID 35777956]; ABCE1 (BioGRID) [PMID 25659154]; ABCF2 (BioGRID) [PMID 35777956]; ACTB (HPRD) [PMID 9813091]; ADNP (BioGRID) [PMID 35831314]; AFG2B (BioGRID) [PMID 35777956]; AGRN (BioGRID) [PMID 29872149]; AHCYL1 (BioGRID) [PMID 35831314]; AHSA1 (BioGRID) [PMID 35777956]; AIFM1 (BioGRID) [PMID 35777956]; AIMP1 (BioGRID) [PMID 35777956]; AIMP2 (BioGRID) [PMID 35777956]; ALDOC (BioGRID) [PMID 35777956]; ALG1 (BioGRID) [PMID 35777956]; ALKBH3 (BioGRID) [PMID 25944111]; AMBRA1 (IntAct/BioGRID) [PMID 20562859]; ANAPC7 (BioGRID) [PMID 35831314]; ANG (IntAct) [PMID 28777577]; ANP32A (BioGRID/HPRD) [PMID 12807913]; APEH (BioGRID) [PMID 35777956]; ARHGEF11 (HPRD) [PMID 16478718]; ARRB1 (IntAct/BioGRID) [PMID 17620599]; ARRB2 (IntAct/BioGRID) [PMID 17620599]; ARRDC3 (BioGRID) [PMID 29416926]; ASH2L (DIP) [PMID 23995757].
MAP1B interacts with ASS1 (BioGRID) [PMID 35777956]; ATAD3A (BioGRID) [PMID 35777956]; ATG10 (IntAct/BioGRID) [PMID 20562859]; ATG12 (IntAct/BioGRID) [PMID 20562859]; ATG3 (IntAct/BioGRID) [PMID 20562859]; ATL3 (BioGRID) [PMID 35831314]; ATOH1 (BioGRID) [PMID 27542412]; ATP1A2 (BioGRID) [PMID 35777956]; ATP1A3 (BioGRID) [PMID 35777956]; ATP1A4 (BioGRID) [PMID 35777956]; ATP2A1 (BioGRID) [PMID 35777956]; ATP2A2 (BioGRID) [PMID 35777956]; ATP5F1B (BioGRID) [PMID 35777956]; ATP5F1C (BioGRID) [PMID 35777956]; ATP5MK (BioGRID) [PMID 35777956]; ATP5PO (BioGRID) [PMID 35777956]; ATXN2 (IntAct) [PMID 26184334]; AURKB (IntAct/BioGRID) [PMID 32707033]; BAG2 (BioGRID) [PMID 35777956]; BAG5 (BioGRID) [PMID 32850835]; BAG6 (BioGRID) [PMID 35777956]; BAP1 (BioGRID) [PMID 35446349]; BCL2L14 (IntAct/BioGRID) [PMID 30833792]; BCR (IntAct/BioGRID) [PMID 32707033]; BMI1 (IntAct) [PMID 34316702].
MAP1B interacts with BOD1L1 (BioGRID) [PMID 35831314]; BSG (BioGRID) [PMID 35777956]; BTF3 (BioGRID) [PMID 33644029]; BUB3 (BioGRID) [PMID 35777956]; C11orf58 (BioGRID) [PMID 35831314]; C7orf50 (BioGRID) [PMID 35777956]; CACNA1A (BioGRID) [PMID 25483588]; CACNA1B (BioGRID) [PMID 25483588]; CAD (BioGRID) [PMID 35777956]; CAND1 (BioGRID) [PMID 35777956]; CAPN10 (BioGRID) [PMID 33961781]; CAVIN1 (BioGRID) [PMID 35831314]; CAVIN2 (BioGRID) [PMID 35831314]; CC2D1A (BioGRID) [PMID 35831314]; CCAR2 (BioGRID) [PMID 35777956]; CCDC8 (BioGRID) [PMID 24711643]; CCDC86 (BioGRID) [PMID 35777956]; CCNF (BioGRID) [PMID 36114006]; CCT2 (BioGRID) [PMID 35777956]; CCT3 (BioGRID) [PMID 35777956]; CCT4 (BioGRID) [PMID 35777956]; CCT5 (BioGRID) [PMID 35777956]; CCT6A (BioGRID) [PMID 35777956]; CCT7 (BioGRID) [PMID 35777956]; CCT8 (BioGRID) [PMID 35777956].
MAP1B interacts with CD74 (IntAct/BioGRID) [PMID 30833792]; CDK3 (BioGRID) [PMID 36736316]; CDK7 (BioGRID) [PMID 36042349]; CEP131 (DIP) [PMID 24089205]; CFAP184 (BioGRID) [PMID 33961781]; CFL1 (BioGRID) [PMID 35777956]; CFTR (IntAct/BioGRID) [PMID 26618866, 36012204]; CHM (IntAct) [PMID 19615732]; CKB (BioGRID) [PMID 35777956]; CKM (BioGRID) [PMID 35777956]; CKMT1A (BioGRID) [PMID 35777956]; CKMT1B (BioGRID) [PMID 35777956]; CKMT2 (BioGRID) [PMID 35777956]; CLPX (BioGRID) [PMID 35777956]; CMTR1 (BioGRID) [PMID 30320910]; CNP (BioGRID) [PMID 35777956]; COPA (BioGRID) [PMID 35777956]; COPS2 (BioGRID) [PMID 35831314]; COPS3 (BioGRID) [PMID 35831314]; COQ8A (IntAct/BioGRID) [PMID 32707033]; CPS1 (BioGRID) [PMID 35777956]; CPT1A (BioGRID) [PMID 35777956]; CREBBP (BioGRID) [PMID 32238831]; CRYAB (IntAct/BioGRID) [PMID 26186194, 28514442]; CTBP1 (IntAct) [PMID 31041561].
MAP1B interacts with CTCF (BioGRID) [PMID 35831314]; CUL3 (IntAct/BioGRID) [PMID 21145461, 35563538]; CUL4A (BioGRID) [PMID 35777956]; CUL7 (BioGRID) [PMID 24711643]; CYLD (BioGRID) [PMID 27591049, 31067453]; DARS1 (BioGRID) [PMID 35777956]; DBF4B (IntAct/BioGRID) [PMID 26186194, 28514442, 33961781]; DCAF15 (BioGRID) [PMID 31452512]; DCP1B (IntAct) [PMID 26184334]; DDB1 (BioGRID) [PMID 35777956]; DDX1 (BioGRID) [PMID 35777956]; DDX21 (BioGRID) [PMID 35777956]; DDX41 (BioGRID) [PMID 35777956]; DDX6 (IntAct) [PMID 26184334]; DHRS12 (BioGRID) [PMID 35777956]; DNAJA1 (BioGRID) [PMID 35777956, 35831314]; DNAJA2 (BioGRID) [PMID 35777956]; DNAJB12 (BioGRID) [PMID 35777956]; DNAJB6 (BioGRID) [PMID 35271311]; DNM1 (BioGRID) [PMID 35777956]; DPY30 (DIP) [PMID 23995757]; DRG1 (BioGRID) [PMID 35777956]; DUSP16 (IntAct/BioGRID) [PMID 28330616]; DYNC1H1 (BioGRID) [PMID 35777956]; DYNLL1 (HPRD) [PMID 14760703].
MAP1B interacts with DYRK1A (BioGRID) [PMID 30979931]; ECH1 (IntAct) [PMID 29426014]; ECHDC1 (BioGRID) [PMID 35777956]; EDC3 (IntAct) [PMID 26184334]; EDC4 (IntAct) [PMID 26184334]; EED (BioGRID) [PMID 24457600]; EEF1A1 (BioGRID) [PMID 35777956]; EEF1A2 (BioGRID) [PMID 35777956]; EEF1D (IntAct/BioGRID) [PMID 20195357, 28514442, 35831314]; EEF1G (BioGRID) [PMID 35777956, 35831314]; EEF2 (BioGRID) [PMID 35777956]; EIF2S1 (BioGRID) [PMID 35777956]; EIF2S3 (BioGRID) [PMID 35777956]; EIF3C (BioGRID) [PMID 35777956]; EIF3CL (BioGRID) [PMID 35777956]; EIF3F (BioGRID) [PMID 31527668]; EIF4A1 (BioGRID) [PMID 35777956]; EIF4A3 (BioGRID) [PMID 23084401]; EIF4ENIF1 (IntAct) [PMID 26184334]; ELOC (BioGRID) [PMID 35777956]; EML4 (BioGRID) [PMID 35831314]; ENG (IntAct/BioGRID) [PMID 31540324]; ENO1 (BioGRID) [PMID 35777956]; ENO3 (BioGRID) [PMID 35777956]; EPPK1 (BioGRID) [PMID 35777956].
MAP1B interacts with EPRS1 (BioGRID) [PMID 35777956]; ERBB3 (IntAct/BioGRID) [PMID 31980649]; EXOSC4 (BioGRID) [PMID 35777956]; EZH2 (BioGRID) [PMID 36517590]; FAF2 (BioGRID) [PMID 35777956]; FAM120A (BioGRID) [PMID 35777956]; FAR1 (BioGRID) [PMID 35777956]; FARSA (BioGRID) [PMID 35777956]; FASN (BioGRID) [PMID 35777956]; FBXW11 (BioGRID) [PMID 25515538, 25900982]; FKBP8 (BioGRID) [PMID 35777956]; FLNA (BioGRID) [PMID 35777956]; FMR1 (BIND) [PMID 15381419]; FOS (IntAct/BioGRID) [PMID 20195357]; FOXK2 (IntAct/BioGRID) [PMID 25609649]; FYCO1 (DIP) [PMID 24089205]; GABARAPL2 (IntAct) [PMID 20562859]; GABRR1 (HPRD) [PMID 11102469]; GABRR2 (HPRD) [PMID 11102469]; GAN (IntAct/BioGRID/HPRD) [PMID 12147674]; GAPDH (BioGRID) [PMID 35777956]; GDI1 (BioGRID) [PMID 35777956]; GDI2 (BioGRID) [PMID 35777956]; GET4 (BioGRID) [PMID 35777956]; GGCT (BioGRID) [PMID 35777956].
MAP1B interacts with GJA1 (BioGRID) [PMID 35391932]; GLUD1 (BioGRID) [PMID 35777956]; GLUD2 (BioGRID) [PMID 35777956]; GLUL (BioGRID) [PMID 35777956]; GPS1 (BioGRID) [PMID 35831314]; GRB2 (BioGRID) [PMID 35777956]; GRK6 (IntAct/BioGRID) [PMID 32707033]; GSK3B (HPRD) [PMID 9570753]; H1-0 (IntAct/BioGRID) [PMID 30021884]; H2AC14 (BioGRID) [PMID 35831314]; H2AC18 (BioGRID) [PMID 35777956]; H2AC19 (BioGRID) [PMID 35777956]; H2AC20 (BioGRID) [PMID 35777956]; H2BC10 (BioGRID) [PMID 35777956]; H2BC11 (BioGRID) [PMID 35777956]; H2BC12 (BioGRID) [PMID 35777956]; H2BC12L (BioGRID) [PMID 35777956]; H2BC13 (BioGRID) [PMID 35777956]; H2BC14 (BioGRID) [PMID 35777956]; H2BC15 (BioGRID) [PMID 35777956]; H2BC17 (BioGRID) [PMID 35777956]; H2BC18 (BioGRID) [PMID 35777956]; H2BC21 (BioGRID) [PMID 35777956]; H2BC26 (BioGRID) [PMID 35777956]; H2BC3 (BioGRID) [PMID 27248496, 35777956].
MAP1B interacts with H2BC4 (BioGRID) [PMID 35777956]; H2BC5 (BioGRID) [PMID 35777956]; H2BC6 (BioGRID) [PMID 35777956]; H2BC7 (BioGRID) [PMID 35777956]; H2BC8 (BioGRID) [PMID 35777956]; H2BC9 (BioGRID) [PMID 35777956]; H4C1 (BioGRID) [PMID 27248496]; H4C11 (BioGRID) [PMID 27248496]; H4C12 (BioGRID) [PMID 27248496]; H4C13 (BioGRID) [PMID 27248496]; H4C14 (BioGRID) [PMID 27248496]; H4C15 (BioGRID) [PMID 27248496]; H4C16 (BioGRID) [PMID 27248496]; H4C2 (BioGRID) [PMID 27248496]; H4C3 (BioGRID) [PMID 27248496]; H4C4 (BioGRID) [PMID 27248496]; H4C5 (BioGRID) [PMID 27248496]; H4C6 (BioGRID) [PMID 27248496]; H4C8 (BioGRID) [PMID 27248496]; H4C9 (BioGRID) [PMID 27248496]; HADHA (BioGRID) [PMID 35777956, 35831314]; HADHB (BioGRID) [PMID 35831314]; HBP1 (BioGRID) [PMID 29911972]; HCFC1 (DIP) [PMID 23995757]; HDAC5 (BioGRID) [PMID 21081666].
MAP1B interacts with HGH1 (BioGRID) [PMID 35777956]; HK1 (BioGRID) [PMID 35777956]; HKDC1 (BioGRID) [PMID 35777956]; HM13 (BioGRID) [PMID 35777956]; HMGB1 (IntAct/BioGRID) [PMID 31694235]; HNRNPD (IntAct/BioGRID) [PMID 30021884]; HNRNPF (DIP) [PMID 23995757]; HNRNPH1 (IntAct) [PMID 26184334]; HNRNPH2 (IntAct) [PMID 26184334]; HNRNPL (BioGRID) [PMID 28611215, 35777956]; HOXA3 (BioGRID) [PMID 35777956]; HSP90AA1 (BioGRID) [PMID 35777956]; HSP90AB1 (BioGRID) [PMID 35777956]; HSP90AB3P (BioGRID) [PMID 35777956]; HSPA1A (BioGRID) [PMID 32687490, 35777956]; HSPA1B (BioGRID) [PMID 32687490, 35777956]; HSPA4 (BioGRID) [PMID 35777956]; HSPA5 (BioGRID) [PMID 36042349]; HSPA6 (BioGRID) [PMID 35777956]; HSPA7 (BioGRID) [PMID 32687490, 35777956]; HSPA8 (BioGRID) [PMID 32687490, 35777956]; HSPB1 (BioGRID) [PMID 30669930]; HSPB6 (IntAct/BioGRID) [PMID 26186194, 28514442, 33961781]; HSPB8 (IntAct/BioGRID) [PMID 32707033]; HSPD1 (BioGRID) [PMID 35777956].
MAP1B interacts with HSPH1 (BioGRID) [PMID 35777956]; HTR6 (IntAct/BioGRID) [PMID 24614691]; HUWE1 (BioGRID) [PMID 35777956]; IARS1 (BioGRID) [PMID 35777956]; IFI16 (IntAct/BioGRID) [PMID 25665578, 31665637]; IGF2BP3 (BioGRID) [PMID 35031058]; IMMT (BioGRID) [PMID 35777956]; IMPDH2 (BioGRID) [PMID 35777956]; IQCB1 (IntAct/BioGRID) [PMID 21565611]; IQGAP1 (BioGRID) [PMID 35777956]; IRF7 (IntAct/BioGRID) [PMID 30833792]; ITFG1 (BioGRID) [PMID 25437307]; JUN (IntAct) [PMID 25609649]; KARS1 (BioGRID) [PMID 35777956]; KCNK3 (IntAct) [PMID 36012204]; KEAP1 (DIP) [PMID 24089205]; KHSRP (DIP) [PMID 23995757]; KIFBP (BioGRID) [PMID 35831314]; KMT2B (IntAct/DIP) [PMID 23995757]; KPNA2 (BioGRID) [PMID 35777956]; KPNA3 (BioGRID) [PMID 35831314]; KPNA6 (BioGRID) [PMID 35831314]; KPNB1 (BioGRID) [PMID 35831314]; KRT18 (BioGRID) [PMID 35271311, 35777956]; LATS1 (BioGRID) [PMID 35941108].
MAP1B interacts with LMNA (BioGRID) [PMID 35271311]; LRPPRC (BioGRID) [PMID 35777956]; LRRK2 (BioGRID) [PMID 21159966]; LSM12 (IntAct) [PMID 26184334]; LSM14A (IntAct) [PMID 26184334]; LTV1 (BioGRID) [PMID 35831314]; MACROH2A1 (BioGRID) [PMID 35831314]; MAG (BioGRID/HPRD) [PMID 11733546]; MAGOH (BioGRID/HPRD) [PMID 16014633, 23084401]; MAP1A (HPRD) [PMID 11002287]; MAP1LC3A (IntAct/BioGRID) [PMID 20562859]; MAP1LC3B (IntAct/DIP/BioGRID) [PMID 18083104, 20562859, 24089205, 31006538, 35271311]; MAP1S (IntAct/BioGRID) [PMID 24366813, 35777956]; MAP2K1 (BioGRID) [PMID 36736316]; MAP2K2 (BioGRID) [PMID 36736316]; MAP2K7 (IntAct/BioGRID) [PMID 32707033]; MAP7 (BioGRID) [PMID 35777956]; MAPK8 (HPRD) [PMID 12689591]; MAPRE1 (BioGRID) [PMID 35271311]; MAPT (IntAct/BioGRID) [PMID 26269332, 32812023, 35063084, 36634849]; MARCHF5 (BioGRID) [PMID 22308378]; MAT2A (BioGRID) [PMID 35777956]; MCM3 (BioGRID) [PMID 35777956]; MCM4 (BioGRID) [PMID 35777956]; MCM7 (BioGRID) [PMID 35777956].
MAP1B interacts with MCRIP1 (IntAct) [PMID 26184334]; MCRIP2 (IntAct) [PMID 26184334]; MECOM (BioGRID) [PMID 30462309]; MED4 (IntAct/BioGRID) [PMID 25281560]; MEN1 (DIP) [PMID 23995757]; MIER1 (BioGRID) [PMID 35831314]; MINK1 (HPRD) [PMID 15032605]; MKI67 (IntAct/BioGRID) [PMID 26949251]; MKRN2 (BioGRID) [PMID 32460013]; MLF1 (BioGRID) [PMID 26186194, 33961781]; MOV10 (BioGRID) [PMID 35831314]; MTERF1 (IntAct) [PMID 20195357]; MTHFD1 (BioGRID) [PMID 35777956]; MYC (BioGRID) [PMID 29467282]; MYCN (BioGRID) [PMID 35013218]; MYH9 (BioGRID) [PMID 35777956]; MYO1E (BioGRID) [PMID 35831314]; NAA40 (BioGRID) [PMID 33916271]; NEIL3 (BioGRID) [PMID 35031058]; NEK4 (IntAct/BioGRID) [PMID 25798074]; NEURL4 (IntAct) [PMID 29426014]; NEUROG1 (BioGRID) [PMID 35777956]; NFE2L2 (IntAct) [PMID 34591642]; NFX1 (BioGRID) [PMID 31059266]; NME1 (BioGRID) [PMID 35777956].
MAP1B interacts with NOXO1 (BioGRID) [PMID 33961781]; NPM1 (BioGRID) [PMID 23402259]; NSD2 (BioGRID) [PMID 24923560]; NSF (BioGRID) [PMID 35777956]; NSUN2 (BioGRID) [PMID 35777956]; NT5C2 (BioGRID) [PMID 35831314]; NTPCR (BioGRID) [PMID 35777956]; NTRK1 (BioGRID) [PMID 25921289]; NUDC (BioGRID) [PMID 35777956]; NUDT16L1 (BioGRID) [PMID 35777956]; NUFIP2 (IntAct) [PMID 26184334]; NUP93 (BioGRID) [PMID 35777956]; NXF1 (HPRD) [PMID 16014633]; NXF2 (HPRD) [PMID 16014633]; NXF2B (HPRD) [PMID 16014633]; OFD1 (DIP) [PMID 24089205]; OTULIN (BioGRID) [PMID 35777956]; PABPC1 (IntAct) [PMID 26184334]; PABPC3 (IntAct) [PMID 26184334]; PAFAH1B1 (HPRD) [PMID 15762842]; PAGE4 (BioGRID) [PMID 32698014]; PAN2 (BioGRID) [PMID 23398456]; PARK7 (BioGRID) [PMID 21645326]; PCBD1 (IntAct) [PMID 20195357]; PCBP2 (BioGRID) [PMID 35777956].
MAP1B interacts with PCID2 (BioGRID) [PMID 35777956]; PCM1 (DIP) [PMID 24089205]; PDCD6 (BioGRID) [PMID 35271311]; PDHA1 (BioGRID) [PMID 35777956]; PDHA2 (BioGRID) [PMID 35777956]; PDHB (BioGRID) [PMID 35777956]; PEG10 (BioGRID) [PMID 35777956]; PFDN2 (BioGRID) [PMID 35777956]; PFKM (BioGRID) [PMID 35777956]; PGAM5 (BioGRID) [PMID 35777956]; PGK1 (BioGRID) [PMID 35777956]; PGK2 (BioGRID) [PMID 35777956]; PHAX (BioGRID) [PMID 35831314]; PHB1 (IntAct/BioGRID) [PMID 20195357, 27025967, 35777956]; PHGDH (BioGRID) [PMID 35777956]; PIK3CA (IntAct) [PMID 34591642]; PINK1 (BioGRID) [PMID 21151955]; PLEKHA4 (BioGRID) [PMID 31091453]; PLK1 (IntAct/BioGRID) [PMID 32707033]; PLK4 (IntAct/BioGRID) [PMID 24981860]; PLOD1 (BioGRID) [PMID 35777956]; PML (BioGRID) [PMID 34795231]; PPM1G (BioGRID) [PMID 35831314]; PPP1CA (IntAct/BioGRID) [PMID 19389623]; PPP2R1A (BioGRID) [PMID 35777956].
MAP1B interacts with PPP6R3 (BioGRID) [PMID 35831314]; PPT1 (BioGRID) [PMID 25865307, 26217791]; PRDM16 (BioGRID) [PMID 30462309]; PRDX5 (BioGRID) [PMID 35777956]; PRG4 (IntAct/BioGRID) [PMID 30021884]; PRKAG2 (IntAct/BioGRID) [PMID 20562859]; PRKCZ (BioGRID) [PMID 29491746]; PRKD2 (BioGRID) [PMID 30652415]; PRKDC (BioGRID) [PMID 35777956]; PRKN (BioGRID) [PMID 35987950]; PRMT1 (BioGRID) [PMID 34728620]; PRNP (BioGRID) [PMID 36543142]; PRPF8 (BioGRID) [PMID 35831314]; PRSS21 (BioGRID) [PMID 35777956]; PSIP1 (DIP) [PMID 23995757]; PSMA1 (BioGRID) [PMID 35777956]; PSMA2 (BioGRID) [PMID 35777956]; PSMA3 (BioGRID) [PMID 35777956]; PSMA4 (BioGRID) [PMID 35777956]; PSMA5 (BioGRID) [PMID 35777956]; PSMA6 (BioGRID) [PMID 35777956]; PSMA7 (BioGRID) [PMID 35777956]; PSMB1 (BioGRID) [PMID 35777956]; PSMB2 (BioGRID) [PMID 35777956]; PSMB5 (BioGRID) [PMID 35777956].
MAP1B interacts with PSMB6 (BioGRID) [PMID 35777956]; PSMB7 (BioGRID) [PMID 35777956]; PSMC1 (BioGRID) [PMID 35777956]; PSMC3 (BioGRID) [PMID 35777956]; PSMC4 (BioGRID) [PMID 35777956]; PSMC5 (BioGRID) [PMID 35777956]; PSMD11 (BioGRID) [PMID 35777956]; PSMD12 (BioGRID) [PMID 35777956]; PSMD13 (BioGRID) [PMID 35777956]; PSMD2 (BioGRID) [PMID 35777956]; PSMD3 (BioGRID) [PMID 35777956]; PSMD4 (BioGRID) [PMID 35777956]; PSMD6 (BioGRID) [PMID 35777956]; PUF60 (BioGRID) [PMID 35777956]; PYHIN1 (IntAct/BioGRID) [PMID 25665578]; QARS1 (BioGRID) [PMID 35777956]; QRICH2 (DIP) [PMID 23995757]; RAE1 (BioGRID) [PMID 19615732]; RARA (BioGRID) [PMID 23402259]; RARS1 (BioGRID) [PMID 35777956]; RASSF1 (IntAct/BioGRID/HPRD) [PMID 15205320, 24366813, 26186194, 28514442, 33961781]; RASSF3 (IntAct/BioGRID) [PMID 24366813]; RASSF5 (IntAct/BioGRID) [PMID 20562859, 24366813]; RBBP5 (DIP) [PMID 23995757]; RBBP7 (BioGRID) [PMID 35831314].
MAP1B interacts with RBM39 (BioGRID) [PMID 28302793]; RC3H2 (BioGRID) [PMID 30209976]; RECQL4 (BioGRID) [PMID 29229926]; RICTOR (BioGRID) [PMID 35973513]; RMND5A (BioGRID) [PMID 29911972]; RNF31 (BioGRID) [PMID 27545878]; RNF8 (BioGRID) [PMID 35831895]; RPL10 (BioGRID) [PMID 35777956]; RPL10L (BioGRID) [PMID 35777956]; RPL11 (BioGRID) [PMID 35831314]; RPL13A (IntAct/BioGRID) [PMID 26184334, 35777956]; RPL14 (IntAct/BioGRID) [PMID 26184334, 35777956]; RPL18 (BioGRID) [PMID 35777956]; RPL22 (BioGRID) [PMID 35777956]; RPL23 (BioGRID) [PMID 35777956]; RPL24 (IntAct) [PMID 26184334]; RPL26L1 (BioGRID) [PMID 35777956]; RPL27 (BioGRID) [PMID 35777956]; RPL38 (BioGRID) [PMID 35777956]; RPL7 (IntAct) [PMID 26184334]; RPN1 (BioGRID) [PMID 35777956]; RPS13 (IntAct) [PMID 26184334]; RPS15A (BioGRID) [PMID 35777956]; RPS19 (BioGRID) [PMID 35831314]; RPS2 (BioGRID) [PMID 35777956].
MAP1B interacts with RPS27 (BioGRID) [PMID 35777956]; RPS3 (IntAct/BioGRID) [PMID 26184334, 35777956]; RPS4X (IntAct) [PMID 26184334]; RPS6KA5 (IntAct/BioGRID) [PMID 32707033]; RPS6KL1 (IntAct/BioGRID) [PMID 32707033]; RPS8 (IntAct) [PMID 26184334]; RRP15 (BioGRID) [PMID 35831314]; RUVBL1 (BioGRID) [PMID 35777956, 35831314]; RUVBL2 (BioGRID) [PMID 28561026, 35777956]; RYBP (IntAct) [PMID 34316702]; SAFB2 (IntAct/BioGRID) [PMID 30021884]; SCHIP1 (IntAct) [PMID 20195357]; SEC24C (BioGRID) [PMID 35777956]; SEC61A1 (BioGRID) [PMID 35777956]; SERBP1 (BioGRID) [PMID 35777956]; SERPINH1 (BioGRID) [PMID 35777956]; SETDB1 (BioGRID) [PMID 35777956]; SFN (IntAct/BioGRID) [PMID 17361185, 36931259]; SGK3 (IntAct/BioGRID) [PMID 32707033]; SIN3A (BioGRID) [PMID 35831314]; SIRT7 (BioGRID) [PMID 22586326]; SLC16A1 (BioGRID) [PMID 35777956]; SLC16A3 (BioGRID) [PMID 35777956]; SLC16A8 (BioGRID) [PMID 35777956]; SLC1A5 (BioGRID) [PMID 35777956].
MAP1B interacts with SLC25A10 (BioGRID) [PMID 35777956]; SLC25A11 (BioGRID) [PMID 35777956]; SLC25A12 (BioGRID) [PMID 35777956]; SLC25A13 (BioGRID) [PMID 35777956]; SLC25A3 (BioGRID) [PMID 35777956]; SLC25A4 (BioGRID) [PMID 35777956]; SLC25A5 (BioGRID) [PMID 35777956]; SLC25A6 (BioGRID) [PMID 35777956]; SLC3A2 (BioGRID) [PMID 35777956]; SLC7A5 (BioGRID) [PMID 35777956]; SLFN11 (BioGRID) [PMID 33536335]; SLIRP (BioGRID) [PMID 35777956]; SMC4 (BioGRID) [PMID 35777956]; SMURF1 (BioGRID) [PMID 23184937]; SNAP25 (IntAct) [PMID 30610939]; SNCA (BioGRID/HPRD) [PMID 10764738, 36634849]; SNRNP200 (BioGRID) [PMID 35831314]; SNRNP27 (BioGRID) [PMID 35777956]; SNRNP70 (BioGRID) [PMID 35777956]; SNRPA (BioGRID) [PMID 35777956]; SOX2 (BioGRID) [PMID 21280222]; SPP1 (BioGRID) [PMID 22779921]; SQSTM1 (DIP/BioGRID) [PMID 24089205, 35777956]; SRRM2 (IntAct/BioGRID) [PMID 26184334, 35831314]; SSR4 (BioGRID) [PMID 35777956].
MAP1B interacts with STAU1 (BioGRID/HPRD) [PMID 16014633, 36232890]; STAU2 (BioGRID) [PMID 35777956]; STK3 (IntAct/BioGRID) [PMID 23455922, 24366813, 32707033, 36736316]; STK38 (IntAct/BioGRID) [PMID 32707033]; STK4 (IntAct/BioGRID) [PMID 20562859, 23455922, 24366813, 35271311, 36736316]; STRAP (HPRD) [PMID 16014633]; STX12 (IntAct/BioGRID) [PMID 30021884]; TBL2 (BioGRID) [PMID 35777956]; TCOF1 (BioGRID) [PMID 35831314]; TCP1 (BioGRID) [PMID 35777956]; TEC (IntAct/BioGRID) [PMID 32707033]; TECR (BioGRID) [PMID 35777956]; TGOLN2 (BioGRID) [PMID 35696571]; THRAP3 (BioGRID) [PMID 35831314]; TIPARP (BioGRID) [PMID 35439318]; TKT (BioGRID) [PMID 35777956]; TNF (BioGRID) [PMID 27545878]; TNPO1 (BioGRID) [PMID 35831314]; TNPO2 (BioGRID) [PMID 35831314]; TP53 (IntAct) [PMID 18656471]; TPI1 (BioGRID) [PMID 35777956]; TRABD (BioGRID) [PMID 35777956]; TRAP1 (BioGRID) [PMID 35777956]; TRIM28 (BioGRID) [PMID 29955894]; TRIM32 (BioGRID) [PMID 35777956].
MAP1B interacts with TRIM67 (BioGRID) [PMID 36215168]; TRIP13 (BioGRID) [PMID 35777956]; TRMT10C (BioGRID) [PMID 35831314]; TUBA1B (BioGRID) [PMID 35831314]; TUBA8 (BioGRID) [PMID 35777956]; TUBB3 (BioGRID) [PMID 35777956]; TUBB4B (BioGRID) [PMID 35831314]; TUFM (BioGRID) [PMID 35777956]; U2AF1 (HPRD) [PMID 16014633]; U2AF2 (HPRD) [PMID 16014633]; UBE2M (BioGRID) [PMID 28581483]; UBL4A (BioGRID) [PMID 35777956]; UBR4 (BioGRID) [PMID 35831314]; UFL1 (BioGRID) [PMID 32807901]; UQCRC2 (BioGRID) [PMID 35777956]; USP14 (BioGRID) [PMID 30425250]; USP9X (BioGRID) [PMID 35831314]; VARS1 (BioGRID) [PMID 35831314]; VDAC1 (BioGRID) [PMID 35777956]; VHL (BioGRID) [PMID 35205757]; VIM (BioGRID) [PMID 35777956]; VIRMA (BioGRID) [PMID 29507755]; WBP11 (BioGRID) [PMID 35831314]; WDR26 (BioGRID) [PMID 35831314]; WDR5 (DIP) [PMID 23995757].
MAP1B interacts with WDR76 (BioGRID) [PMID 27248496, 31353912]; WDR77 (DIP) [PMID 23995757]; XPO1 (BioGRID) [PMID 35777956]; XRCC4 (BioGRID) [PMID 35831314]; ZBTB18 (IntAct) [PMID 35800763]; ZNF598 (BioGRID) [PMID 28685749].